# voluntary musculoskeletal movement

Organism: Bos taurus
Source: Gene Ontology annotations
Aspect: biological process
Evidence codes: IEA electronic annotation

The movement of an organism or part of an organism using mechanoreceptors, the nervous system, striated muscle and/or the skeletal system that can be controlled at will.

Genes annotated directly (2):
- MAP1A (microtubule associated protein 1A): involved in, IEA
- VTI1A (vesicle transport through interaction with t-SNAREs 1A): involved in, IEA

Identifier: GO:0050882
Parent terms: is a musculoskeletal movement
